# chlorthalidone

Organism: Homo sapiens
Source: DSigDB
Evidence: approved drug, PubChem bioassay activity

Targets (13):
- CA1 (carbonic anhydrase 1): Ki 0.348 uM
- CA12 (carbonic anhydrase 12): Ki 0.0045 uM
- CA14 (carbonic anhydrase 14): Ki 4.13 uM
- CA2 (carbonic anhydrase 2): Ki 0.138 uM; IC50 0.677 uM
- CA3 (carbonic anhydrase 3): Ki 11.0 uM
- CA4 (carbonic anhydrase 4): Ki 0.196 uM
- CA5A (carbonic anhydrase 5A): Ki 0.917 uM
- CA5B (carbonic anhydrase 5B): Ki 0.009 uM
- CA6 (carbonic anhydrase 6): Ki 1.347 uM
- CA7 (carbonic anhydrase 7): Ki 0.0028 uM
- CA9 (carbonic anhydrase 9): Ki 0.023 uM
- CFTR (CF transmembrane conductance regulator): AC50_uM 50.0 uM
- SLC12A3 (solute carrier family 12 member 3)
